abnormal glomerular capsule parietal layer morphology
Mus musculus, Mouse Genome Informatics, Mammalian Phenotype annotations of single-gene genotypes

any structural anomaly of the outer layer of the glomerular capsule composed of a single layer of simple squamous epithelium

Identifier: MP:0011498
Synonyms: abnormal Bowman's parietal epithelium morphology; abnormal parietal epithelium of Bowman's capsule; abnormal parietal layer of Bowman's capsule; abnormal parietal layer of glomerular capsule
Parent terms: is a abnormal renal glomerular capsule morphology
Child terms with annotated genes: parietal capsular epithelium metaplasia (3)

Genes whose perturbation gives this phenotype (8):
- Bcl2 (B cell leukemia/lymphoma 2): Bcl2<tm1Dlo>/Bcl2<tm1Dlo> PMID:9794553
- Col4a1 (collagen, type IV, alpha 1): Col4a1<tm1.1Ics>/Col4a1<tm1.1Ics> PMID:26260163; Col4a1<tm1.1Ics>/Col4a1<+> PMID:26260163
- Fam20c (FAM20C, golgi associated secretory pathway kinase): Fam20c<tm1Lex>/Fam20c<tm1Lex> PMID:22732358
- Magi2 (membrane associated guanylate kinase, WW and PDZ domain containing 2): Magi2<tm1Key>/Magi2<tm1Key> PMID:25271328
- Pdss2 (prenyl (solanesyl) diphosphate synthase, subunit 2): Pdss2<kd>/Pdss2<kd> PMID:16120817
- Rrm2b (ribonucleotide reductase M2 B (TP53 inducible)): Rrm2b<Gt(OST85254)Lex>/Rrm2b<Gt(OST85254)Lex> PMID:15723268
- Tnfaip2 (tumor necrosis factor, alpha-induced protein 2): Tnfaip2<tm1.1Ohno>/Tnfaip2<tm1.1Ohno> PMID:33722931
- Wt1 (WT1 transcription factor): Wt1<tm1.1Lahe>/Wt1<+> PMID:19797313

Further genes annotated to more specific terms (1):
Cpb2
